GO term: lymph circulation
Species: Mus musculus
Database: Gene Ontology annotations
Description: The flow of lymph through the body of an animal.
Identifier: GO:0003017
Parent terms: is a circulatory system process
Aspect: biological process
Evidence codes: IMP mutant phenotype

Genes annotated directly (2):
- Heg1 (heart development protein with EGF-like domains 1): acts upstream of or within, IMP PMID:19151727
- Svep1 (sushi, von Willebrand factor type A, EGF and pentraxin domain containing 1): acts upstream of or within, IMP PMID:28179430
